CGS-27023
Homo sapiens, Probes & Drugs

Targets (18):
- MMP14 (matrix metallopeptidase 14): inhibitor; biochemical pActivity 7.64
- CA2 (carbonic anhydrase 2): inhibitor; biochemical pActivity 5.07
- MMP9 (matrix metallopeptidase 9): inhibitor; biochemical pActivity 8.32; cellular pActivity 8.16
- MMP8 (matrix metallopeptidase 8): inhibitor; biochemical pActivity 8.11; cellular pActivity 8.0
- LEF: inhibitor; biochemical pActivity 5.42
- MMP2 (matrix metallopeptidase 2): inhibitor; biochemical pActivity 7.6; cellular pActivity 7.6
- ADAMTS4 (ADAM metallopeptidase with thrombospondin type 1 motif 4): inhibitor
- MMP13 (matrix metallopeptidase 13): inhibitor; biochemical pActivity 8.1
- ADAM10 (ADAM metallopeptidase domain 10): biochemical pActivity 6.05
- BMP1 (bone morphogenetic protein 1): biochemical pActivity 5.52
- MMP12 (matrix metallopeptidase 12): biochemical pActivity 8.11
- MMP25 (matrix metallopeptidase 25): inhibitor; biochemical pActivity 8.82
- MMP16 (matrix metallopeptidase 16): biochemical pActivity 8.17
- MMP3 (matrix metallopeptidase 3): inhibitor; biochemical pActivity 7.8; cellular pActivity 7.52
- CA9 (carbonic anhydrase 9): inhibitor; biochemical pActivity 5.11
- MMP7 (matrix metallopeptidase 7): inhibitor; biochemical pActivity 6.97
- ADAM17 (ADAM metallopeptidase domain 17): biochemical pActivity 6.72; cellular pActivity 5.51
- MMP1 (matrix metallopeptidase 1): inhibitor; biochemical pActivity 7.25
